Transcription factor: ZFP3 (ZFP3 zinc finger protein)
Species: Homo sapiens
Database: ChEA3 tissue library, skin
Content: genes co-expressed with the factor in samples of this tissue

Co-expressed genes (300):
RP5-926E3.1 APOBEC4 TTC29 TEKT1 TEX26 AGR3 SFTPA2 RP11-467J12.4 CFAP144 RP11-747H12.7 INSL5 CFAP90 RAD17P1 RP11-308D16.1 OR13E1P DYNLRB2 CTC-325H20.7 YBX1P7 RP11-483M24.2 MTATP6P11 VN1R51P C6orf118 DRC9 LRRC9 MTND4LP24
MTCO1P7 FAM216B CR392000.1 MS4A8 DNAI7 RP11-292B8.2 EFHC2 SCGB2A1 C11orf97 TTLL9 DNAI2 MTCO3P28 SQSTM1P1 AC073109.2 ARMC3 SLC16A12 UBXN10 SPATS1 RP11-747H12.4 CTC-303L1.1 ROPN1L RP11-747H7.1 CRISP2 DNALI1 RP11-203L2.3
RIIAD1 TTLL6 IPCEF1 MTRNR2L3 CRH RP11-756P10.7 SPEF1 CIMAP3 RP11-321E8.8 DNAI1 RP13-383K5.4 CFAP100 RP11-402J7.2 PPP1R42 SPDYE19P OR7E47P RP4-665N4.4 FABP6 KIF27 IQUB SF3A3P1 SPATA6 KCTD9P4 CATSPERD AMELX
GSAP VTI1BP4 CCDC81 CTB-16J4.1 SUSD4 C1orf141 ARMC2 RP11-728K20.1 AL365273.1 FAM181A DRC3 RP11-342A23.1 H4C7 CFAP276 ZBBX RPS7P3 CCDC74B RBM17P2 CFAP126 MAML3 ZNF564 RPS24P14 EIF4BP2 LRRC10B CRACDL
AC007679.4 RP11-639F1.3 CFAP73 RP11-1396O13.22 DNAH11 RSPH4A AF196972.3 SFR1P1 SNRPCP3 RP11-460N20.4 SPMIP6 ZNF663P MARK3P1 UNC5C ZNF736P11Y CCDC17 ANKRD45 CTD-2020P22.1 ADGB C20orf96 MTAPP1 SLC9C2 CIMIP1 FRMPD2B RPSAP67
DNAH12 ZNF519P1 BPIFB1 FBXO36 AC007875.2 RP3-509I19.6 ZNF8-ERVK3-1 DYNLT5 MAPK15 LRRC46 ERLN POU2AF3 RP11-11A9.1 SFTPB LRRIQ1 DCDC1 CLXN C6 CCDC78 OR5K3 CFAP43 PIGZ SLC4A1APP2 C10orf55 RPS3AP30
ANKRD20A11P WDR86 FGF20 VWA3A CFAP161 HYDIN CFAP95 BEND5 RP11-481N16.1 LRRC71 CTAGE4 LCA5L NUDT17 OSBPL6 TMEM232 NPIPB7 DLEU7 CFAP70 BBOF1 MTCO1P48 KIAA0825 HS6ST2 CHST9 ECRG4 RP1
PLEKHS1 CFAP96 LRRC70 CROCC2 CEP126 SCGB1A1 MTND4P16 AADAC MTND4P9 HSFY2 MAP6 ICA1L LDLRAD1 SNRPCP14 CD200R1L TMEM14EP SRD5A2 DTHD1 PVRIG2P NEK11 RPS15AP18 ACR SNRPCP13 AC073869.2 CCDC190
GCNT1P1 DNAH10 ITIH4 ERICH3 AC016772.4 ZNF646P1 SERPINI2 CYP4F29P RP11-405F3.2 CABCOCO1 KCNRG SPEF2 RP11-113C12.4 RP11-346M5.1 HLA-J TRDMT1 SNX25P1 STOX1 FMO2 IFT38 DNAH5 AC138517.4 USP51 VTI1B ERBB4
CLCNKB SNTN MTND4P23 NPIPB15 TMEM74B HMGB3P7 CATSPERE MUC16 KIF9 CCDC39 ECT2L AC006014.8 DNAH7 TM2D2 DNAH3 NXF2B HOATZ RP11-163G10.4 STX19 CAPSL SPAG17 CAPN13 CFAP91 ARSDP1 RPS3AP29
ABCA13 KB-1205A7.1 RBM17P3 DYNLT4 HNRNPA1P17 NME5 ANKRD20A1 STAT3 MAP2K4P1 STPG2 CFAP47 CNTN5 MAT1A TRIM38 ZNF723 OR7E122P CCDC40 DNAH6 CA1 SDC4P SCGB3A1 AC026348.1 SDR42E2 MTCO3P11 TFF3
DYDC2 ODAD1 CDHR3 RHOXF1 MUC4 KMT5AP1 NSUN7 DRC7 ENPP3 TMEM190 MTERF4 RPL13AP17 RD3 SPATA17 PACRG AC136289.1 RSPH10B IQCK TMED10P1 AC004019.10 ACTR3C CCP110 ARL4AP1 MAPK10 AC004076.7
